Transcription factor: BAZ2A (bromodomain adjacent to zinc finger domain 2A)
Species: Homo sapiens
Database: ChEA3 tissue library, retina
Content: genes co-expressed with the factor in samples of this tissue

Co-expressed genes (300):
BRD2, DROSHA, GATAD2B, TSPAN18, SPEN, FOXJ3, CASK, WNK1, SETD5, CTD-2331H12.8, KMT2D, RP11-206L10.2, CMIP, HIP1, RALGAPB, B4GALNT1, PHF8, PATL1, MTF1, KDM4A, ANKHD1-EIF4EBP3, ASXL1, ABTB2, PHF21A, PAX2,
RGL4, ZNF320, SHH, DNAJB6, ZNF235, CBL, WDR59, KDM2A, SGK2, ADNP, TAF4, HAS3, SPMAP2, RPL23AP2, HNF1B, CXCL1, FTLP12, IL17C, HAVCR1, SRRM2, PDZK1IP1, RAB3D, HOXD10, TNF, CNOT1,
LRRN4, KLRC4, NCOA3, COXFA4L3, CCL20, NCOA6, BCORL1, RBM22P3, UBR4, HUWE1, CH507-9B2.1, SP1, B4GALNT3, ITGB3, KLRC2, EPN2, RP6-191P20.3, SSH2, MRPL42P6, ICAM1, PHACTR4, NFKBIZ, CTD-2331H12.5, ITCH, NFAT5,
NDUFA3P1, TEX13B, SERBP1P4, CDK12, CXCL2, H2AB3, FERP1, SMARCC2, TIMD4, SERPINA6, ATXN1L, ZNF778, RPRD1B, ME2P1, PRRC2C, AP2B1, RP11-182I10.1, CYB561D1, CTC1, OR2A7, NFATC2IP, RP11-758B24.1, HMGB2P1, CD40, SRRM1,
KLRC3, USP31, AC013410.2, ZNF137P, ZCCHC14, AADACL2, RP11-391L3.5, EP400, CLDN1, MTOR, ADGRB1, ANKHD1, ZNF182, SLC48A1, TINAGL1, SNRNP200, DRC10, RP5-1049G16.4, NFU1P2, SUCNR1, HMSD, TFCP2, PCBP2, CDH16, AIMP1P2,
RPL7P57, RP11-403P17.5, CHD8, CTD-2535L24.2, RP13-492C18.2, TNFSF18, RAPGEF3, AC013410.1, GAPDHP49, PLEK2, BRPF3, TRANK1, AKR1B1, RBP5, RP11-467P22.5, TTLL3, RP11-303G3.6, JADE3, FDX1P1, CARS1P2, CATSPERZ, NPM1P50, HOXD11, PAX8, MED1,
RBM33, PLAGL2, ADAT1, ARRB1, USP48, ELAPOR2, DYNC1LI2, PADI2, KANSL1, PRPF8, MED14, HIGD1AP6, RP11-231N9.1, SYNRG, ZFP69B, TNFAIP2, YBX1P8, OR2AT2P, MYSM1, RP11-312P21.2, RP11-429A20.2, TRIM44, DOCK4, ARRB2, AL590762.10,
MICAL3, LL22NC03-88E1.17, MED12, RP11-248E9.7, CELF1, RBMX2P2, TAB3, HORMAD1, SCAF4, RGP1, CTA-313A17.2, PLAU, RP13-492C18.1, SLX4, ZNF702P, IRAK2, TGFA, POLR2A, EIF4G3, RP13-644M16.5, WSCD1, SLCO4A1, NRDC, EFNA1, RARRES2P6,
RBM17P2, RPS4XP10, ARID1A, LUC7L2, DOCK3, RP11-403I13.10, ADGRG6, ZNF587P1, ICOSLG, UGT2B7, COX6CP1, BUD31P2, NLRP3P1, ACTR5, AC013444.1, VHL, KIRREL1, TP73, RBM17P1, MAST3, MKLN1, SON, ANKFY1, PHF12, HMGN1P17,
TRRAP, IL18BP, JAK1, PTPRF, VAPB, ELOA, APOOP1, TUBB8B, RP11-365D23.4, EIF3FP1, AC007919.19, AP000347.2, RP11-686G8.1, CASP2, P2RY4, TTI1, MAST2, RP11-164H5.1, TLK1, OR2AT4, FAM209A, ASLP1, GP1BA, AGAP6, RP11-292B8.2,
RBPMSLP, AC004004.2, DHX33, PPP4R1L, NAA40, PIP5K1A, GPBP1L1, PISD, PRDM2, OGT, RALGAPA2, DCAF1, PHC1P1, RP5-1174J21.2, SMG7, TENT4A, HELZ2, FOXJ2, TTC31, ZNF589, RP4-597J3.1, DCAF5, KLRC4-KLRK1, WDR26, LAT2,
AC013467.1, CASP9, ZNF281, MINK1, AC124914.3, ACIN1, AC002075.3, ZFP64, ZNF266, MAPK11, CLIP2, SAP130, C3, FNBP4, BLACE, CLCN5, MTMR8, RP11-613E4.5, AC083855.5, TINAG, TXNL4B, AL356585.1, AL356585.2, FBXO42, MTND1P32
